Relations of Homo sapiens AGBL2 in MSigDB transcription factor motif sets, through Pathway Commons

AGBL2 has its expression controlled by ESRRA; IRF1; IRF2; POU2F1; PTF1A; RFX1.